Organism: Homo sapiens
Source: miEAA, miRTarBase mature

microRNAs (100):
hsa-miR-548as-5p hsa-miR-559 hsa-miR-548au-5p hsa-miR-183-5p hsa-miR-1323 hsa-miR-656-3p hsa-miR-3125 hsa-miR-548j-5p hsa-miR-2115-3p hsa-miR-548bb-5p hsa-miR-4732-5p hsa-miR-548y hsa-miR-375-3p hsa-miR-425-5p hsa-miR-3674 hsa-miR-500b-5p hsa-miR-3943 hsa-miR-889-3p hsa-miR-324-3p hsa-miR-4257 hsa-miR-362-5p hsa-miR-1277-5p hsa-miR-548ad-5p hsa-miR-8054 hsa-miR-186-5p
hsa-miR-23a-3p hsa-miR-495-3p hsa-miR-4703-3p hsa-miR-219a-2-3p hsa-miR-5590-5p hsa-miR-148b-3p hsa-miR-548av-5p hsa-miR-10a-5p hsa-miR-6847-5p hsa-miR-25-3p hsa-miR-548ak hsa-miR-139-5p hsa-miR-548a-5p hsa-miR-200c-5p hsa-miR-497-3p hsa-miR-148a-3p hsa-let-7b-5p hsa-miR-548ar-5p hsa-miR-1278 hsa-miR-548ab hsa-miR-548ay-5p hsa-miR-361-5p hsa-miR-4677-3p hsa-miR-374a-3p hsa-miR-548c-5p
hsa-miR-582-5p hsa-miR-30e-5p hsa-miR-3916 hsa-miR-501-5p hsa-miR-6832-5p hsa-miR-484 hsa-miR-548k hsa-miR-548h-5p hsa-miR-224-5p hsa-miR-1244 hsa-miR-550a-3p hsa-miR-6826-3p hsa-miR-185-5p hsa-miR-3127-3p hsa-miR-17-5p hsa-miR-548l hsa-miR-16-5p hsa-miR-548d-5p hsa-miR-548ae-5p hsa-miR-1226-3p hsa-miR-760 hsa-miR-6755-3p hsa-miR-5688 hsa-miR-499b-5p hsa-miR-548i
hsa-miR-371a-5p hsa-miR-6756-3p hsa-miR-222-3p hsa-miR-548w hsa-miR-421 hsa-miR-548aq-5p hsa-miR-600 hsa-miR-3133 hsa-miR-152-3p hsa-miR-204-5p hsa-miR-30c-5p hsa-miR-548am-5p hsa-miR-548b-5p hsa-miR-378a-3p hsa-miR-548o-5p hsa-miR-101-3p hsa-miR-34c-5p hsa-miR-141-5p hsa-miR-4724-5p hsa-miR-6798-3p hsa-miR-7-1-3p hsa-miR-7-2-3p hsa-miR-548ap-5p hsa-miR-4679 hsa-miR-6859-5p

microRNA set: HSP90AA1
